# medial septal nucleus

Organism: Homo sapiens
Source: Harmonizome dataset Allen Brain Atlas Prenatal Human Brain Tissue Gene Expression Profiles
Set type: tissue
Association: gene-tissue associations by differential expression of gene across tissues
Measurement: gene expression by microarray

A nucleus in the septal area, coextensive with the diagonal band of Broca; it has afferent and cholinergic efferent connections with a variety of forebrain and brain stem areas including the hippocampus, the lateral hypothalamus, the tegmentum, and the amygdaloid bodies. (BRENDA Tissue and Enzyme Source Ontology, BTO_0002446)

High expression (387):
LINC00626, PRDM12, TRIM49B, GNRH1, LHX8, DRD5, FAM3B, FCN3, IGKV1D-8, TRIM49, CLIC5, LOC200726, FGF19, FRMPD1, CD8B, FCER2, FLJ38576, ZAR1L, ZAR1, NMS, NTRK1, PLAAT2, GDF2, TEX29, TRPC4,
ANO1, ASS1, CFTR, HLA-DQA2, ZIC3, MINDY2, CACNA2D2, NHS, CMTM8, KIF3A, LHX6, AOC3, TRIM51G, LOC100130100, HSD17B2, LOC388882, BAAT, PNLDC1, SOHLH2, SLC25A13, ZCCHC17, PIWIL2, GPR68, HTR1E, KISS1R,
KANK4, MAPK3, XKR6, PIPOX, SIX6, GALNTL6, SSX3, TRIM51EP, LOC644135, FRMD7, CPA6, CYP2C18, CYP2A6, FOXD4L4, DZIP1, OPCML, POU2F1, CITED1, LY6H, CHRNB3, LILRA3, OR8A1, MYOZ1, GNG13, MYO9B,
SLITRK6, C7orf33, ATXN3, COL8A1, TINCR, TBATA, ATP5F1EP2, ZIC4, SLC10A4, GALNT15, GSG1, SLC44A3, FBP1, GAL3ST1, S100G, SFTA3, SEC14L3, KCNK3, SLC12A1, CLDN10, ZIC2, GUCA1B, GAD1, ANXA8, DSCR8,
KRT18P55, PLPP2, TRIM48, FEZF1, C12orf75, SLC25A36, ISL1, CD37, OR5C1, LOC441052, ZNF804A, PTH, RET, SMAD7, SLC24A4, UGT2B7, PMCH, GRK5, GPR26, CEACAM4, PBLD, SLC5A6, CDHR2, TNP2, PLN,
GPR143, TMED6, GPLD1, COL8A2, MB, SPRING1, DCDC1, NPFF, NOS2, IGFBP6, ZIC1, NUDT16L2P, CARD18, RAB3B, FREM2, MIER3, TRAPPC3L, CEACAM21, HSD3B7, PDE6H, HGD, COX17, STEAP3, KIFC2, FRZB,
RGS10, DRC12, BTBD2, CSN1S2AP, PLEKHB1, CHRM2, DAPL1, KLRK1, ONECUT1, SRP19, CCDC158, KLK13, FOXD4L3, DUSP6, HDC, SLC5A7, SYT1, ACTA2, ADAM12, PEG10, RNF148, TMPRSS6, CHMP1A, PMCHL2, FOLH1,
SCN11A, NLK, HTR1F, KCNA5, COX5A, ZIC5, ERN2, ELAVL2, CFHR4, SHANK2, MITF, ONECUT2, ANO2, ALK, C22orf42, ZNF774, REV3L, GGH, TMEM114, UGT2B28, NHERF4, LILRA1, LOC388248, FAM226A, CFAP68,
HLA-H, PTS, STAT4, ACTA1, UPK2, TNMD, ASIC4, VSIR, FAM170A, PLEKHG6, PRIMA1, GNRHR, LOC729409, OCLN, TMEM266, PAGE2, TPD52L1, AFAP1-AS1, PLEKHA4, CLPSL2, BOLL, RIPOR2, RFTN1, EFNB3, RBM41,
EIF5AL1, GPR82, COL5A2, KLK10, INTS4P2, RBKS, SPATA45, PRM3, DIRAS3, VSNL1, LINC00207, TCAF1, SERPINF2, PFN2, ANKRD13C-DT, DZIP3, STK26, CFC1, GCK, BMX, MADCAM1, STAC, CLIC6, DDC, CNST,
PLSCR5, PIEZO2, SLC51A, ACSL6, JDP2, ABCG5, SERTM1, TAGLN, MORC1, FAM222A, PWARSN, HYCC2, STN1, FAM78A, RAB30, NANOS1, RAB9B, SNTG1, BHMT2, C8orf74, PPP1R9A, FAM153A, CCL13, CPEB3, CPA4,
DBNDD2, CHMP2B, IL15, LCE3E, SERPINF1, MYOC, CTSH, ECEL1, INSYN2A, DGCR5, GLT1D1, POC5, MCTP2, UBLCP1, ZNF705A, MGAT5, DHRS4-AS1, AKIRIN1, NTNG1, BLCAP, PRKCD, SLC25A1, MTNR1A, PAGE5, C5orf58,
PGM5-AS1, HLA-DQB2, OR2T6, WHAMMP3, OLA1, NAF1, AMDHD1, ADAM20, KRT8, PPP4R4, LUZP2, HLA-DQB1, TAC3, CLCN5, ACBD5, HLA-DOB, CDKN1A, TRIM17, GCNT3, RD3, SOX6, DNAJC3-DT, CLDN3, CIB4, THRSP,
MAGEB2, VAMP1, MROH7, RTP1, RSPO4, PALM2AKAP2, CADPS, CYP2S1, OR2T12, SUMO3, FBP2, TRPC3, KRT86, SETD9, GAD2, PCSK1, CLEC18A, CNN1, PHF13, MS4A14, XYLT1, RTL4, GYG2, TXN, WDR7,
PRRT3, TJP3, PACRG, HDDC2, PDGFB, IFNL1, ARHGEF16, FLJ32790, LGR6, TVP23A, VSTM2A, PXK, TLDC2, INPP4B, FAM43A, ZDBF2, PRPH2, LAMB3, RAPGEF5, SIX3, DNAAF4, SLC9A6, ULK4P3, KASH5, IDNK,
PDGFA, LOC643201, SV2A, GRM5, IL2RG, ARL8B, VAPA, DDHD2, FER1L6-AS2, MAGEL2, SLC35F4, SYNM

Low expression (729):
CXCR5 SLC9A3-OT1 ANKS6 ZNF70 ZFP30 CDAN1 MAN2C1 PAN3 CCL18 NHSL1 NR2F1-AS1 NOP53 MIS12 NUP98 ZNF542P DHX15 GARIN1A GUCY2D AGO1 KRTAP4-6 AATF MYLK3 ATP2A1 MBD3 CATSPERG
MRTO4 S100Z RPIA FAM9B SYCE2 ZNF628 LYAR LOC440311 ACOXL ADPRHL1 SLC10A3 ZBTB17 SAT2 CIAO3 OPHN1 U2AF2 PLEKHF2 CACTIN PURG IER2 KRI1 TRIM60 SIVA1 YTHDF2 PPIE
IRAK1 E4F1 SLC30A2 RPLP0 PPP2R3B GPN2 IGSF9 SFI1 TBC1D23 PPIEL PP12613 BRME1 GNGT1 CCDC71L PITX1 XAB2 RBM10 PDE10A HSF1 PABPN1 ZFY RPL13A UBE2L3 CELSR2 PFDN6
CUEDC2 C1orf35 LOC392264 RPL7A MLN EXOC3L4 DDX51 USP21 CEP57L1 ZNF649 ARL6IP4 LOC100129138 NXPE1 RNF138 IQCB1 MRI1 CSAD LOC339803 BAK1 SERPINE3 FNDC8 ZNF318 RBBP9 SLC39A4 PIGO
SNORD22 PKD1L2 EXOSC10 TRAIP BUB3 CALR DEPDC5 CAPZA3 MED28 WAPL TMA16 CWF19L1 CCDC22 RUSF1 ZNF295-AS1 RNA28S5 CISH RRP8 HROB ZNF619 CLRN1 LEUTX WRAP53 PTRH2 MAMDC4
MICAL1 PRR27 PHOX2B LGALS9B SH3RF2 MAN2B1 TOP3A PHLDB3 CYSLTR2 FAM228A HMX1 RPL14 EXOC7 BIN3 SLX9P1 C2orf42 CEP89 OR2T27 RPS6 TAB2 PIN4P1 DNAI1 PRR14 FUT4 TMEM177
PAN2 TMEM68 SLIRP-OT1 BAHD1 SOCS7 SART1 HDGFL2 PLEKHM1 LOC390705 THYN1 PRPF19 NUCLEOLIN USP42 CCDC140 ZC3H11D ING1 RPS3 DHX38 PRPF31 SRSF3 LOC645937 FHOD1 RPS26 ZNF2 SULT1C3
RFPL4A SLX9 GPATCH3 DMBX1 RELA MS4A13 ANKRD31 MAGEC3 CWC25 IRX5 RSL1D1 NOSIP DPP9 GTF2F1 DRD3 ZFAND5 ZNF747 ADGRF4 MUS81 TRA2A OR5D14 CSRP3 PISD HOXD12 NR2F1
TMEM186 PAX8 LRRC31 RPL17 MORC2 BEX3 ACTL7B DOLPP1 MACO1 SLC25A3 SIRPG GATAD2B ZNF473 CSNK2A2 NAA40 RBM8A SNRPCP2 NAT9 H2BC18 CRCP ZCCHC7 CFAP299 GAR1 RPL27 LAS1L
RPL18 DSCC1 UBP1 RPL3 XKR7 ANGPTL8 ZNF528 MCMDC2 DHX16 RPL13 PPAN-P2RY11 USP19 BRMS1 EWSR1 ITGAL MRPS18A EEF2 FAM225A ELL NR0B2 SLAMF9 LOC100294391 FGG RNU12-2P IZUMO1
CHTF18 RBM42 SUGP1 SSRP1 HOOK2 MMP21 SLC12A6 CCDC127 RPLP0P2 HOXB5 PTPRJ MAJIN ZSCAN26 C15orf61 ZNF511 JMJD6 UBN1 BCKDHA TMEM131L TRIM31 SKIC2 TGM1 CRTC2 BTNL8 CLEC2A
UBR2 CENPV CIRSR RPS6KA3 TFIP11 TAF6 RLF MBD5 FSAF1 WDR97 KIAA1328 LINC01096 THG1L LBX1-AS1 ZSWIM4 CCDC9 UBE2D3 SUN3 XPO1 LIPE IREB2 LOC645181 AKAP8 OR2F1 ZNF732
LSM5 BCL2 LRRC8D RBMX PWP2 DPH7 RPS10 C12orf57 PAOX PRELID3A ZNF500 PTPN4 PRPF39 FOXR2 POLG ZNF137P SELENOO MIR924HG LRRC61 TAB1 SELENOH POLR2G FMR1 AGXT2 GAK
HNRNPL GJC1 PHRF1 RBMXL2 APOBEC3H COL11A2 USP10 ERI1 ADCYAP1 H1-6 DBN1 KRT16P2 CSRP2 RAB11FIP3 SYNE3 TCEA2 SLC39A1 RNASEK NKTR SPDYE5 ILF3 TMEM240 RNF31 CRISP1 THEMIS2
RPL13AP20 NIP7 PRECSIT SRSF6 TAS2R4 NR2C2 ZNF567 SNAPC5 WDR86 SLC2A14 LOXHD1 AFM LOXL4 ALKBH4 LOC100128361 ATIC SMR3B EXOSC4 PAF1 PCDHGB1 ZC3H10 B3GNT5 LMO7DN STAT2 USF1
SNORD14E C19orf44 PPP6R3 LZTS2 GZMH CPN2 SGMS2 LEAP2 APOBEC4 DEFB104A DIS3L2 FBXO17 ENTR1P2 LMNB1 OR52B4 INTS10 MECP2 HNRNPUL2 KIF27 GPBP1 RPS7 PNLIP PAX3 THAP3 CCDC97
UBXN1 SLC25A30 GSC CTDNEP1 RPL6 FUOM KDM5C HOXB13 CFAP57 MRPL24 KDM2B TBCEL RESF1 MCPH1 CYTH1 MMP13 MAN2A2 LINC02145 SUPT5H DNM2 TPM4 ACVR1B LOC644852 ROBO2 LONP1
KLF16 ZNF337 LOC644422 ZFC3H1 SMARCAD1 NR5A1 KIF22 THRAP3 RRP7BP ZMYM6 GAA SCML2 F2 HSF4 ZNF350 CUL7 MAP2 BAIAP2-DT PM20D1 PNKP PPP1R12C ODC1 ARMC5 ANKHD1 HERC2P2
ZNF347 INPP5B PPP6R2 CROCC LCN2 HECTD3 HADH GPC2 CRIPT RALGAPA1 EIF4B RPL13AP6 CC2D1B TTTY7 NFKBIL1 EIF3G GALNT5 MORC2-AS1 AKAP8L PRPF40A ZNF764 SH3YL1 GLA CHFR KNCN
USP39 BRD9 NELFE PCAT4 ATF4 MCM7 PHF2 DLG4 MCCC1 HDLBP PTCHD4 ARHGEF25 TNF COA4 RPS19 MED14 KLHL10 OR52L1 NKAPD1 ANKZF1 ARMC12 EIF4BP3 ZNF548 REXO4 METTL16
C8orf76 LARP7 EIF6 ZBTB7C ZNF410 RFX1 MAGEA8 HEXD DMC1 FAU XRCC6 LMBRD2 LLGL2 ZNF780B DENND1A ATF7IP FBXW8 RPS15A DDX47 KRTAP5-5 LOC393078 MED16 PRPF6 SNW1 PTPRD
EHMT2 NTN3 ZNF564 EIF1AD TSC2 PMVK USP28 ANKRD16 TFE3 NOP14 LEKR1 PHC2 UNC45A RSPH14 GTF3C5 GABRR1 OR4C11 SUPT6H USP9Y ZNF510 PCGF2 KRABD3 OR2A9P FGFRL1 KRT16
H2AB1 WDR74 KLHL25 CHTF8 STX5 POLR3E FAM177B SLC4A5 ZC2HC1B SMARCE1 RPL13AP5 LOC613038 ESR2 ANAPC5 FANCG DUOX1 CXXC1 C1GALT1C1 NUP62 WDR18 BLOC1S1 SAP30L SAFB2 HYOU1 SFT2D3
WRAP73 BAZ1A CSNK2B CEP250 MDC1 STX8 TUBGCP6 AFDN LUC7L3 KRT24 NCOA1 TNNT3 ATP8B1 PPRC1 PYCR3 LIMD2 GSS KCNMB3 RFC4 MEX3C UBA5 ZNF48 TBC1D3F RPL35 TTLL1
RPS16 EVI2B SIRT7 ADH4 GC CCDC149 NYNRIN LYG2 ZNF81 RNH1 KIAA1210 CDC42SE1 DYRK1A KLHL27 FREY1 BLTP2 ANXA13 ZBTB3 SAC3D1 ITPKC ARID3B SLED1 TEPSIN ZFP62 EXOSC5
C1orf174 ZNF320 ATXN7L1 OR8K5 RTTN DDX23 ZNRD2 RRM2 DNAJC14 RPL28 LOC646670 CNOT10 BCDIN3D APC2 RPL23AP64 RS1 MEOX1 CDNF GCFC2 SPIRE1 FBXL12 FAM225B ENOX1 GHDC TALDO1
LOC100131510 VPS28 COLQ AKAP10 ILF3-DT HK3 C4orf46 MAP2K5 LOC100287728 TSSC4 NOC3L LINC00029 IQCF6 TPT1 MIDN MMP12 QTRT2 MEIOC GAGE6 SOCS6 CSTF1 LRTM3 DDX49 PROS1 CLASRP
GTF2I S100A9 TRIAP1 RHEX NVL EXT2 MESTIT1 CTBP1-DT PPP4R1L TSPAN14 BTC KCNJ15 UXT GAS2L1 UTY OR7A17 FRAT2 PTX4 TGM5 TMC1 TSPO VNN1 EIF2B4 SUCO C9orf152
CFLAR FLJ11292 NOL7 WDR13 ZNF791 RNF214 PPP4R3B BCLAF3 HIPK2 RPL13AP3 PAFAH1B3 LGALS4 CCDC174 RAET1E RBL2 RPL35A RCOR1 GPSM1 HSD17B7 KRT25 ZNF710 USP49 SLFN12L KTI12 IWS1
ETFBKMT NCAPD2 SMPD4 NEU2
